PURPURIN
Homo sapiens, DGIdb

Targets (21):
- ALOX15 (arachidonate 15-lipoxygenase): DTC
- APEX1 (apurinic/apyrimidinic endodeoxyribonuclease 1): DTC
- BRCA1 (BRCA1 DNA repair associated): DTC
- CBX1 (chromobox 1): DTC
- FEN1 (flap structure-specific endonuclease 1): DTC
- HPGD (15-hydroxyprostaglandin dehydrogenase): DTC
- HSD17B10 (hydroxysteroid 17-beta dehydrogenase 10): DTC
- IDH1 (isocitrate dehydrogenase (NADP(+)) 1): DTC
- KAT2A (lysine acetyltransferase 2A): DTC
- KDM4A (lysine demethylase 4A): DTC
- KDM4E (lysine demethylase 4E): DTC
- MAPK1 (mitogen-activated protein kinase 1): DTC
- MAPT (microtubule associated protein tau): DTC
- PIN1 (peptidylprolyl cis/trans isomerase, NIMA-interacting 1): DTC
- PLK1 (polo like kinase 1): DTC
- POLH (DNA polymerase eta): DTC
- POLI (DNA polymerase iota): DTC
- POLK (DNA polymerase kappa): DTC
- RECQL (RecQ like helicase): DTC
- USP1 (ubiquitin specific peptidase 1): DTC
- VDR (vitamin D receptor): DTC
